# PC(18:1(9Z)/22:5(4Z,7Z,10Z,13Z,16Z))

Organism: Homo sapiens
Source: Harmonizome dataset HMDB Metabolites of Enzymes
Set type: metabolite
Association: protein-metabolite associations by manual literature curation
Measurement: association by literature curation

Genes (77):
ATP10B CHPT1 PLA2G15 PLSCR1 PITPNM3 PITPNM2 ATP11B SCGB1A1 ATP11A PEMT PLA2G3 ABCB4 PLA2G2C PLA2G1B PLD3 ATP8B1 SGMS1 PCYT1A PLD4 CEPT1 PITPNB LPCAT2 PLA2G5 ATP8B3 ATP8A2
ATP10D PLA2G2D SGMS2 CLC ATP8A1 LYPLA1 PLD6 BDH1 PLA2G2E PLSCR3 APOA5 LCAT ATP10A PITPNM1 ATP8B4 PLA2G10 PNPLA6 PLSCR5 PLB1 PLA2G4C PLSCR4 PLA2G4B MOGAT2 PLA2G2A PEBP4
ARFGAP1 PTDSS1 PCTP PLA2G2F LPCAT3 LYPLA2 PLA2G6 PITPNA ATP8B2 CHKA ATP9A PLA2G4E ATP11C LPCAT1 PLA2G4D PLA2G12B PCYT1B PLSCR2 PLTP PEBP1 PLA2G12A LRAT PLD1 PLA2G4F PLA2G4A
PLD2 PLCD3

Link: http://www.hmdb.ca/metabolites/HMDB08121
